microRNA set: LPP
Species: Homo sapiens
Database: miEAA, NPInter mature

microRNAs (74):
hsa-miR-124-3p, hsa-miR-1252-5p, hsa-miR-125a-3p, hsa-miR-125b-1-3p, hsa-miR-1261, hsa-miR-1264, hsa-miR-1271-5p, hsa-miR-1284, hsa-miR-129-2-3p, hsa-miR-1301-3p, hsa-miR-1323, hsa-miR-136-3p, hsa-miR-155-3p, hsa-miR-15a-3p, hsa-miR-15b-3p, hsa-miR-16-1-3p, hsa-miR-191-3p, hsa-miR-1911-3p, hsa-miR-195-3p, hsa-miR-19a-3p, hsa-miR-19b-1-5p, hsa-miR-203a-3p, hsa-miR-20b-3p, hsa-miR-214-3p, hsa-miR-216a-3p,
hsa-miR-22-3p, hsa-miR-223-3p, hsa-miR-27b-3p, hsa-miR-298, hsa-miR-300, hsa-miR-302a-3p, hsa-miR-302b-3p, hsa-miR-302d-3p, hsa-miR-302f, hsa-miR-3121-3p, hsa-miR-3125, hsa-miR-3132, hsa-miR-3146, hsa-miR-3155a, hsa-miR-3188, hsa-miR-3189-3p, hsa-miR-3190-5p, hsa-miR-339-3p, hsa-miR-33a-3p, hsa-miR-34a-3p, hsa-miR-374c-5p, hsa-miR-377-3p, hsa-miR-381-3p, hsa-miR-383-5p, hsa-miR-424-3p,
hsa-miR-425-3p, hsa-miR-4311, hsa-miR-4319, hsa-miR-497-3p, hsa-miR-498-5p, hsa-miR-499a-3p, hsa-miR-503-5p, hsa-miR-506-3p, hsa-miR-548c-3p, hsa-miR-548o-3p, hsa-miR-623, hsa-miR-627-5p, hsa-miR-628-3p, hsa-miR-646, hsa-miR-655-3p, hsa-miR-670-3p, hsa-miR-6835-3p, hsa-miR-6838-5p, hsa-miR-760, hsa-miR-877-3p, hsa-miR-9-3p, hsa-miR-924, hsa-miR-943, hsa-miR-96-3p
